Set: PMC5565368-elife-23611-fig4-data3.xlsx-Human Up-Unnamed 8
Species: Homo sapiens
Database: Enrichr library Rummagene signatures
Study: PMC5565368
Set type: gene sets mined from supplementary tables of open-access papers
Resource: https://rummagene.com/

Labelled up (288):
AARS1, AASDH, AASS, ABCC3, ABCC4, ABCG1, ABCG4, ACTB, ADAM10, ADAM12, ADAMTS9, ADK, AGFG1, AIFM3, AK3, ANKS1B, ANO1, ANO10, ANXA11, APC2, ARAP3, ARHGAP17, ARHGAP20, ARHGEF16, ARHGEF25,
ARHGEF6, ARPC1A, ARSI, ASAP2, ASPG, BAG3, BBOX1, BEST2, BIRC8, BMPR1B, BMX, BTAF1, BTBD2, CADM4, CAP1, CAPN9, CAPSL, CAPZA1, CARMIL1, CASP7, CD109, CD63, CERS5, CHAC1, CHDH,
CHMP2B, CHRD, CHTF18, CKLF, COTL1, CREB3L2, CREBRF, CSAD, CTSG, CTSH, CYB561D2, CYP4A11, CYP4A22, CYRIB, CYTH1, DAB2IP, DARS1, DDC, DDHD2, DEGS2, DENND1B, DOCK3, DRC5, DUSP10, ECT2,
EFHD2, EGFL7, EIF4EBP2, ELL2, ENDOG, ERLIN1, ESYT2, ETNPPL, ETV6, FAM43A, FAM89A, FAP, FERMT2, FHL2, FIBCD1, FLI1, FLNA, FLT1, FMN2, FMNL1, FNDC3A, FOSL2, FOXG1, FRYL, GAB2,
GAB4, GADD45G, GALM, GBF1, GCH1, GFPT2, GLCE, GNAL, GNMT, GNPAT, GNS, GPR84, GPSM2, GSTT2, GSTT2B, HECA, HES1, HGS, HMGCR, HMGCS1, HP, HPR, HSPA1A, HSPB1, IFRD2,
IGF1R, IL16, INPP5F, INSC, IQSEC1, IRAK4, IST1, ITGA4, ITGB1, JOSD2, JUN, KEAP1, KIF16B, KLF7, LDHA, LGALS9, LGALS9B, LGALS9C, LIMS1, LLGL1, LRRC38, MBOAT2, MEGF11, MID1IP1, MMP14,
MOV10, MROH1, MSN, MTHFD2, MYL12A, MYL12B, MYL6, MYLIP, MYO1D, MYPN, NEGR1, NFKB1, NFKBIA, NFX1, NINJ1, NIPA2, NLGN2, NSUN2, OARD1, PABPN1, PACS2, PAK1, PAPLN, PCYT1A, PDCD6IP,
PDIA6, PER3, PGLYRP1, PGLYRP3, PGLYRP4, PHLDB1, PIK3CD, PIP5K1A, PLEKHG2, PLPP1, PLS3, PNLIP, PNLIPRP1, POU3F2, PPM1F, PRKG2, PRSS12, PSPH, PTGS2, PTPA, PTPN21, PTPRB, PTPRF, QPCT, RAB11FIP4,
RAB31, RAB6A, RAB6C, RAB6D, RAC1, REG1A, REG1B, RELA, RELB, REXO1, RHBDL3, RHOT1, RNASEL, RNF2, ROCK2, RPS6KB1, RRAD, RRBP1, RSU1, SARM1, SDR42E1, SERAC1, SERHL, SERHL2, SERPINH1,
SERPINI1, SERPINI2, SH3D19, SHC1, SHOC2, SLC11A2, SLC16A10, SLC17A5, SLC22A4, SLC25A12, SLC25A25, SLC30A1, SLC39A13, SLC46A1, SLC6A9, SLC9A9, SMPD1, SNX18, SOCS4, SOX12, SPATA2, STAM, STOML3, STRAP, SV2A,
SV2C, SVIL, SYDE1, SYK, TACR3, TECPR2, TF, TFPI2, TIMP2, TINAGL1, TLN2, TLR3, TMCC2, TP53INP2, TPBGL, TRAF6, TRAM1, TRIAP1, TRPA1, TUBB6, UBA5, UBAP1, UGCG, UNC13D, VAMP2,
VAT1, VCL, VGLL4, WDR1, WDR35, WFIKKN1, WIPF1, XIAP, ZEB2, ZFAND5, ZFP64, ZFPM1, ZNF704
